microRNA set: NONHSAG009220
Species: Homo sapiens
Database: miEAA, NPInter precursor

microRNAs (1):
- hsa-mir-421
